Organism: Homo sapiens
Source: ChEA3 tissue library, fibroblast
Content: genes co-expressed with the factor in samples of this tissue

Co-expressed genes (300):
WNK1 PATL1 TMEM131 PEAK1 TNS1 NCOA6 CREBBP SRCAP PACS1 NAV1 SMG7 CREB3L2 RIPOR1 PRDM2 NUP214 WASF2 RAPH1 MAP4 TGOLN2 TAB2 DVL3 MYADM SIPA1L1 SKI CCNK
RERE ZMIZ1 MARF1 ATN1 SOS1 TEAD1 SPRED2 BCL9L MAML2 ARHGAP21 POLR2A IQGAP1 SRRM2 ANTXR1 ALDH1L2 MEF2D POM121C MTCO1P27 DLGAP4 BRPF3 SLC9A1 NFIX PLBD2 MICAL2 BGN
SERTAD2 FOXJ2 GLI3 PTPN21 KMT2D TIMP2 CLIP3 UBAP2L WIPF1 EP300 HIVEP1 BMPR2 SH3D19 DAB2 SEC16A PPFIBP1 PARVA HMGB1P19 AC004920.2 NCOR2 NFIC ARCN1 PATE3 SPEN RUNX1
OSMR GIT2 PAK2 R3HDM1 EIF4G3 CCN1 ANKRD52 ADAM12 ZFP36L1 ITGB1P1 IL1RAP ELF4 CTAGE8 NFAT5 ERC1 PTPN12 PAPPA BACE1 MYOF TGFBR2 GSK3B NUMB WIZ IQSEC1 FBXL7
SELENON SLC41A1 RFX7 SP2 CAMTA2 SAMD4B ATXN7 OTUD4 KIRREL1 TANC2 KLF7 TJP1 SCAF4 EFCAB14 IDS PTPRB FCHSD2 RP11-640N20.1 ZNF592 OTULIN AFF1 ZNF384 RAB5B KIAA1549L ARHGAP35
SH3PXD2B FNDC3B RAP1A ATXN2L TAS2R13 SPOCK1 MLXIP LMO7 PRRC2C PRKACA NID1 FAM120A HHIPL2 MTCL2 EHD2 TRAM2 TMEM214 CYP4A22 POM121 CTNND1 SIK3 VCAN SSC5D AHCYL1 CCDC6
ASXL2 CRTC2 RIN3 BCORL1 SEC24D CIZ1 RPL12P20 CMIP SETD1B SYNJ2 GATAD2B ENG RASAL2 HSPG2 PPARD BCL6 GPATCH8 B4GALT1 CTDNEP1 RP3-520B18.1 WDR26 BHLHE40 SIRPA BAG3 ABI3BP
WASL EXT1 DNMBP SESTD1 MGRN1 ARHGEF17 LAMC1 PPP1R18 ATP2A2 GLIS3 PCBP2 NDST1 MAP4K4 INO80 RP11-158L12.2 LASP1 CRTC3 ANO6 AC008522.1 MRTFA PCYT1A SPPL3 NAV2 GPR107 CTDSP2
ASAP1 TESK1 FOXP4 SEC14L1 KDM2A ZHX3 AC138969.4 LARP1 MARCHF4 MED14 MTMR10 MXRA5 PCDHGB7 ADAMTS2 AC011290.5 HEG1 LUZP1 ARHGAP23 TRIM8 LOX EGFR GLIS2 SERPING1 SYVN1 MAMLD1
APBB2 WBP1L ZMIZ2 MSN RP11-332O19.2 SUFU ELF1 SETD7 ABL1 ATP2B4 ABCA2 PML RANBP9 LRP1 PEA15 NDUFA5P11 USP15 STXBP1 RAB7A FN1 LTBP2 EVC CAMSAP2 RP11-458F8.1 CILK1
PXN RP11-834C11.7 PRRX1 PCDHGA12 PTPRM NCOA3 AP2B1 CIC MN1 GLI2 CALD1 NLGN2 MECP2 ZNF318 MMP2 SRPRA MED13L BLK TICAM1 SMAD7 SNRPGP9 ZSWIM6 SLC22A23 HCG9P5 AKT3
PABPC1 AAK1 ANKHD1-EIF4EBP3 MED12 SPRED3 RAB11FIP5 FBRS LAMB1 MYOCD PRDM10 MT-ND1 SYNJ1 COL1A1 LATS2 USP24 ARHGEF11 CDC42BPB KDM6B COL5A1 PLXND1 PCDHGC3 PLXNA3 MYH13 RAI1 UBE4B

Transcription factor: ATF7 (activating transcription factor 7)
